# antifungal humoral response

Organism: Mus musculus
Source: Gene Ontology annotations
Aspect: biological process
Evidence codes: IDA direct assay; IEA electronic annotation; IMP mutant phenotype; ISO sequence orthology; ISS sequence or structural similarity

An immune response against a fungus mediated through a body fluid. An example of this process is the antifungal humoral response in Drosophila melanogaster.

Genes annotated directly (5):
- Fam3a (FAM3 metabolism regulating signaling molecule A): involved in, IEA; ISO
- Il36rn (interleukin 36 receptor antagonist): involved in, IEA; ISO
- Ltf (lactotransferrin): involved in, IEA; ISS; ISO
- Rarres2 (retinoic acid receptor responder (tazarotene induced) 2): involved in, IEA; ISO
- Spag11a (sperm associated antigen 11A): acts upstream of or within, IDA PMID:22535201; IMP PMID:22535201

Genes annotated directly: involved in, ISO (11):
Ang, Ang2, Ang3, Ang4, Ang5, Ang6, App, Camp, Npy, Tac1, Vip

Identifier: GO:0019732
Parent terms: is a antimicrobial humoral response; is a defense response to fungus
